Set: muscle tendon junction
Species: Homo sapiens
Database: Harmonizome dataset COMPARTMENTS Text-mining Protein Localization Evidence Scores
Description: A cell-substrate junction found at the terminal anchorage site of skeletal muscle cells to tendons. (Gene Ontology, GO_0005927)
Set type: cellular component
Association: protein-cellular component associations from automated text-mining of biomedical literature
Measurement: association by text-mining

Genes (94):
DMD, COL22A1, XIRP2, ITGA7, XIRP1, TNC, VCL, UTRN, FLNC, PGM5, DUX4L4, DUX4L9, ASB2, TLN2, MKX, ACHE, TLN1, DAG1, COL13A1, NEB, LAMA2, SYNM, CIB2, GAS2, ITGB1,
FN1, PDLIM2, VAMP5, LDB3, DMPK, MYH7B, LAX1, TTN, LAMB2, MYOT, NES, ATP5MC3, SGCD, DUX4L8, MYOZ1, PARVB, AKR1C4, SNX5, PXN, TNMD, COL6A2, PODXL, SNTA1, COMP, COL14A1,
GJB6, SGCB, LAMA5, PRG4, DES, TNXB, THBS4, TNXA, COL6A3, DNM2, MATN3, SCX, SSPN, SV2B, WNT2, LHB, SPRY1, RAP1B, SLC25A4, CLTC, IPO7, TGFBI, FLNA, ILK, CAV3,
MACF1, ETV4, COL6A1, VASP, RAP1A, DST, MYH1, FGF8, CHAT, DSP, PGM1, SURF1, LAMA3, BCHE, ADRA1D, MYOM2, GJA1, GFAP, PABPN1
